# arthrogryposis multiplex congenita 3, myogenic type

Organism: Homo sapiens
Source: GenCC gene-disease validity submissions

Genes (1):
- SYNE1 (spectrin repeat containing nuclear envelope protein 1): strong (autosomal recessive, Labcorp Genetics (formerly Invitae)) PMID:19542096 PMID:24319099; moderate (autosomal recessive, PanelApp Australia) PMID:23352163 PMID:27782104; moderate (autosomal recessive, ClinGen) PMID:19008300 PMID:19542096

Identifier: MONDO:0032778
